# Bamforth-Lazarus syndrome

Organism: Homo sapiens
Source: Rat Genome Database disease ontology annotations
Evidence codes: EXP inferred from experiment; IAGP association of genotype and phenotype; ISS sequence or structural similarity

A hypothyroidism that is characterized by thyroid dysgenesis, cleft palate, spiky hair and bifid epiglottis, has material basis in homozygous mutation in the FKHL15 gene on chromosome 9q22.

Genes annotated directly (2):
- BCHE (butyrylcholinesterase): EXP from CTD PMID:16884476
- FOXE1 (forkhead box E1): EXP from CTD PMID:16884476; IAGP from ClinVar; IAGP from OMIM; 3 more

Identifier: DOID:0050655
Synonyms: athyroidal hypothyroidism with spiky hair and cleft palate; Bamforth syndrome; BAMLAZ; Hypothyroidism cleft palate; hypothyroidism, thyroidal or athyroidal, with spiky hair and cleft palate; thyroidal hypothyroidism with spiky hair and cleft palate
Parent terms: is a hypothyroidism; is a hair disease; is a cleft palate; is a Multiple Abnormalities
